GO term: negative regulation of interleukin-2-mediated signaling pathway
Species: Gallus gallus
Database: Gene Ontology annotations
Description: Any process that stops, prevents or reduces the frequency, rate or extent of interleukin-2-mediated signaling pathway.
Identifier: GO:1902206
Synonyms: down regulation of IL-2-mediated signaling pathway; down regulation of interleukin-2-mediated signaling pathway; down regulation of interleukin-2-mediated signalling pathway; down-regulation of IL-2-mediated signaling pathway; down-regulation of interleukin-2-mediated signaling pathway; down-regulation of interleukin-2-mediated signalling pathway
Parent terms: is a negative regulation of cytokine-mediated signaling pathway; is a regulation of interleukin-2-mediated signaling pathway
Regulates: negatively regulates interleukin-2-mediated signaling pathway
Aspect: biological process
Evidence codes: IEA electronic annotation

Genes annotated directly (1):
- PTPN2 (protein tyrosine phosphatase non-receptor type 2): involved in, IEA
